# positive regulation of trophectodermal cell proliferation

Organism: Sus scrofa
Source: Gene Ontology annotations
Aspect: biological process
Evidence codes: IMP mutant phenotype

Any process that activates or increases the frequency, rate or extent of trophectodermal cell proliferation.

Genes annotated directly (1):
- CSF2 (colony stimulating factor 2): involved in, IMP PMID:16792532; IMP PMID:24520418

Identifier: GO:1904075
Synonyms: positive regulation of trophectoderm cell proliferation; up regulation of trophectoderm cell proliferation; up regulation of trophectodermal cell proliferation; up-regulation of trophectoderm cell proliferation; up-regulation of trophectodermal cell proliferation; upregulation of trophectoderm cell proliferation
Parent terms: is a positive regulation of cell population proliferation; is a regulation of trophectodermal cell proliferation
Regulates: positively regulates trophectodermal cell proliferation
